Organism: Homo sapiens
Source: Harmonizome dataset DGIdb Drug Targets 2026
Set type: drug
Association: protein-drug associations by data aggregation and curation
Measurement: association by data aggregation

Genes (28):
DSE, TSPYL1, RAC2, ALPP, LCAT, CD34, CYBA, PNPLA3, GATA3, TAT, RPS19, HMGB1, TG, TLR4, FCGR3A, CD40, FCGR3B, MTHFR, BGLAP, PLG, ANXA1, CYP3A5, BAX, NR3C1, NR3C2,
G6PD, NFE2L2, AR

Gene set: PREDNISOLONE
A glucocorticoid that is prednisone in which the oxo group at position 11 has been reduced to the corresponding beta-hydroxy group. It is a drug metabolite of prednisone. (Chemical Entities of Biological Interest Ontology, CHEBI_8378)
Link: https://dgidb.org/results?searchType=drug&searchTerms=PREDNISOLONE
